photosynthesis, light harvesting in photosystem II
Arabidopsis thaliana, Gene Ontology annotations

After a photon of light is absorbed by one of the many chlorophyll molecules, in one of the light-harvesting complexes of an antenna on photosystem II, some of the absorbed energy is transferred to the pair of chlorophyll molecules in the reaction center.

Identifier: GO:0009769
Parent terms: is a photosynthesis, light harvesting
Aspect: biological process
Evidence codes: IDA direct assay; IMP mutant phenotype

Genes annotated directly (4):
- LHCB2.3 (photosystem II light harvesting complex protein 2.3): involved in, IDA PMID:26392145
- LHCB2.2 (photosystem II light harvesting complex protein 2.2): involved in, IDA PMID:26392145
- LHCB3 (light-harvesting chlorophyll B-binding protein 3): involved in, IMP PMID:26562806
- LHCB2.1 (photosystem II light harvesting complex protein 2.1): involved in, IDA PMID:23995216; IMP PMID:25194026; IDA PMID:26392145
